Organism: Homo sapiens
Source: ChEA3 tissue library, adipose
Content: genes co-expressed with the factor in samples of this tissue

Co-expressed genes (300):
ZNF611, ZNF264, ZNF808, NOTCH2NLA, MPV17L, MCPH1, ZNF587B, ADAM32, SERPINA10, IGFL4, DYNAP, DDHD1, ZNF141, TPH2, DLEU1, TULP4, PUS7L, TIGD1, GPATCH2L, BX004987.1, ASB4, ZNF429, ZNF814, APLF, ZNF708,
SMG1, ZNF782, ATAD2B, ARL17B, KIAA0825, RP11-646I6.3, TRAPPC3L, PGBD2, B4GALNT2, NRDE2, ERVW-1, PRDM5, KCNV1, SHOC1, ZNF292, CCDC169, C6orf163, CTD-2554C21.2, FBXO15, SNX18P3, KMT2C, CYP46A1, BTBD18, INO80D, HERC1,
BDP1, ZC3H6, DIP2C-AS1, FCRL5, RP11-551L14.4, HMBOX1, BIRC6, SMG1P5, ANKRD26, BAZ2B, ZNF442, SMAD2, CLASP2, PFN1P2, MDM4, GVQW1, ERCC6L2, CHD9, SHPRH, SLC22A25, ATF7IP, ADAM20, KDM5A, TEX35, ZNF586,
GALR1, ALMS1, RP11-454F8.2, HSD17B2, LRIG2, RP11-124L9.2, ZNF675, MAGI2, ADGB, LHFPL5, CAPS2, CFL1P1, CSMD3, IQCF3, BRWD1, FMO5, SMG1P1, MCM9, ZNF81, SRD5A1, CTD-2206N4.4, RP11-9J18.1, HELZ, TSEN2, CPLANE1,
LOC100421166, RP11-1264N5.1, CCSER1, SPATA6L, CHRM5, VPS13C, POTEC, ZBTB37, KIAA2012, HLA-DPB2, BLTP1, ZNF471, POFUT3, AL354822.1, RGSL1, DNAJB7, MAK, ZNF549, AP000769.1, CPN2, VPS13D, CDR1, ZNF91, GLB1L3, RAD9B,
USF3, GCSAML, LRRC37A4P, ZNF280D, RP11-157K17.5, CCDC30, SCART1, WDFY3, LPP, BRD10, ZNF493, EFCAB5, UGT1A1, TECRL, EPC1, RAD51B, TCAF2, RP11-453N18.1, EFCAB13, FBXL2, BORCS5, CHP2, XRCC2, AGO3, RBM12B,
ASH1L, RP11-288K12.1, LIX1, ZNF780B, ZNF780A, EPPIN, AC004076.7, DDX3P1, CEP350, RP11-386I23.1, TMED8, SRP72P2, ZNF773, GIGYF2, CFAP69, RP11-536C10.3, CCDC7, RP11-15J10.8, PLEKHM3, NF1, ANKRD20A19P, ANKRD36B, ACSM2A, SULT1C5P, ZNF701,
ACSM2B, QRSL1P3, SMG1P3, ZNF776, LRRC37A3, SPG11, THSD7A, UTRN, SBF2, RELL1, FAM151B, ZNF250, ZNF737, MYCBP2, PCBD2, RIF1, TTC21B, SLC2A3P2, POTEI, MTAP, CCDC171, BEAN1, DMXL1, ZSCAN25, TIMM23B,
TET1, SMIM8, ZFYVE26, RP11-99A14.1, RLIMP1, RPS4XP5, AKR1B15, VPS13A, DNAJC16, SZT2, USP34, SLFN12L, ELK4, ZNF765, PRDM7, ZNF587, SLC60A2, CRYBG3, USP31, PCNX1, EYS, AL365202.1, YAF2, AKAP9, PHC3,
TUT4, OSBPL10, TAS2R30, ZNF714, ZNF626, RP5-1021I20.4, NFAT5, BMS1P1, HECTD4, ABCA6, KIF1B, MED13, DPH6, ZNF619, SETX, RP11-139K1.2, AC008072.1, MKLN1, ZNF19, NPAT, CROCCP3, ZNF417, LNPEP, AMN1, EFHC1,
DPY19L2P2, EDRF1, RP11-56B16.2, CATSPERB, ZNF480, CARINH, TMEM161B, KANSL1L, ZNF451, FBXL20, SMG1P2, ZNF233, MTRFR, ZNF407, C12orf60, TTC34, NBPF14, PCDHB13, RP11-749H20.3, CCDC148, RP11-578F21.1, DIP2B, ZNF347, REDIC1, KANSL1,
FAM117B, ZNF555, CSPP1, CTCFL, FGF13, AVL9, DMD, INSYN2A, TRAF6, LGSN, RREB1, AACSP1, KMT2A, FRYL, CSTPP1, ANO2, ZBED6, SCG3, DNM1P51, ZNF208, PSG3, RP11-484L7.2, RP11-75A9.3, GPR155, ZNF621

Transcription factor: ZNF552 (zinc finger protein 552)
